ribosomal large subunit assembly
Xenopus laevis, Gene Ontology annotations

The aggregation, arrangement and bonding together of constituent RNAs and proteins to form the large ribosomal subunit.

Identifier: GO:0000027
Parent terms: is a protein-RNA complex assembly; part of ribosome assembly; part of ribosomal large subunit biogenesis
Child terms with annotated genes: mitochondrial large ribosomal subunit assembly (1)
Aspect: biological process
Evidence codes: IEA electronic annotation

Genes annotated directly (3):
- nop53.L (NOP53 ribosome biogenesis factor L homeolog): acts upstream of or within, IEA
- rpf2.S (ribosome production factor 2 homolog S homeolog): acts upstream of or within, IEA
- mrto4.L (MRT4 homolog, ribosome maturation factor L homeolog): acts upstream of or within, IEA

Further genes annotated to more specific terms (1):
- mrm2.S (mitochondrial rRNA methyltransferase 2)
